GO term: nuclear transport
Species: Canis lupus familiaris
Database: Gene Ontology annotations
Description: The directed movement of substances into, out of, or within the nucleus.
Identifier: GO:0051169
Synonyms: nucleus transport
Parent terms: is a intracellular transport
Child terms with annotated genes: nucleocytoplasmic transport (169)
Aspect: biological process
Evidence codes: IEA electronic annotation

Genes annotated directly: involved in, IEA (4):
RANBP17 XPO7 XPO4 HCLS1

Further genes annotated to more specific terms (166):
RANBP3, PRICKLE1, IPO5, NOP9, STAT3, SARNP, SPRN, RAN, SMURF1, POM121C, XPO1, NUP93, A0A8I3S5C9, RANBP3L, NUP98, NUP58, STK3, CITED1, SNUPN, CHTOP, XPO6, APPL1, NEMF, A0A8I3N669, A0A8I3PA33,
STRADB, A0A8I3MZE1, THOC2, LZTS2, SEM1, IPO9, POLDIP3, AKIRIN2, MDN1, CCHCR1, CDAN1, SIRT6, E2F3, HNRNPA2B1, NUP107, LOC119868495, ALKBH5, LTV1, RANBP1, TNPO3, ATXN1, DESI1, FAM53C, FAM53B, AAAS,
BUD23, A0A8I3N0Z8, CALR, RITA1, TNPO2, A0A8I3PQH9, XPOT, NUP188, ATF2, A0A8I3PQB1, A0A8I3N554, NXT2, LOC492024, TERT, GLE1, XPO5, MALT1, LOC119866208, FYTTD1, THOC6, TPR, NCBP1, IPO8, NUP54, RPAIN,
A0A8I3MWH0, SRSF3, NCBP2L, TGFB1, NUP62, A0A8I3PLD1, IPO11, APPL2, NPM1, NOTCH1, LOC611908, LSG1, ENY2, EIF6, GPN3, NUP153, NUP42, NOL6, BCL3, SEC13, STRADA, HTATIP2, THOC1, PTTG1IP, NUP85,
NUP155, KPNA3, HEATR3, IPO13, KPNB1, A0A8I3MM34, LOC102153616, RBM15B, A0A8I3PC57, CDKN1A, DDX39B, ANP32A, LOC609753, DDX25, NUTF2, NUP214, C12orf50, NUP160, KPNA5, NXF1, EIF4ENIF1, LOC100688271, NUP35, EIF4A3, A0A8I3NXY6,
SSB, LOC119867725, NCBP3, DDX39A, A0A8I3MJX0, NMD3, PCID2, IPO4, A0A8I3N3J2, NUP133, RANGRF, NUP50, ZC3H11A, IPO7, NUP88, KPNA1, THOC7, A0A8I3NQX9, SDAD1, NUP205, TRAF3IP2, CHADL, A0A8I3Q3D9, RBM33, KPNA7,
ALYREF, RANBP2, THOC5, NUP62CL, KPNA6, CSE1L, MCM3AP, IWS1, KPNA4, FAM53A, RBM8A, TNPO1, PHAX, HIKESHI, THOC3, A0A8I3Q5X1
